Organism: Canis lupus familiaris
Source: Gene Ontology annotations
Aspect: biological process
Evidence codes: IBA biological aspect of ancestor; IEA electronic annotation; ISS sequence or structural similarity

Genes annotated directly (2):
- PITHD1 (PITH domain containing 1): involved in, IBA; IEA
- THPO (thrombopoietin): involved in, IEA; ISS

Genes annotated directly: involved in, IEA (4):
HMGB2, KDM1A, MTURN, RCOR1

GO term: positive regulation of megakaryocyte differentiation
Any process that activates or increases the frequency, rate or extent of megakaryocyte differentiation.
Identifier: GO:0045654
Synonyms: up regulation of megakaryocyte differentiation; up-regulation of megakaryocyte differentiation; upregulation of megakaryocyte differentiation
Parent terms: is a positive regulation of myeloid cell differentiation; is a regulation of megakaryocyte differentiation
Regulates: positively regulates megakaryocyte differentiation
